Organism: Aspergillus nidulans FGSC A4
Source: Gene Ontology annotations
Aspect: cellular component
Evidence codes: IBA biological aspect of ancestor; IEA electronic annotation; IGI genetic interaction; IPI physical interaction

Genes annotated directly (3):
- ANIA_04510 (protein fbxA): part of, IPI with AspGD:ASPL0000044827 PMID:22142781
- culA (cullin CDC53): part of, IBA; IEA
- grrA: part of, IGI with SGD:S000003850 PMID:16824096; IBA; IEA

Genes annotated directly: part of, IEA (4):
ANIA_00226, ANIA_06179, sconB, skpA

Genes annotated directly: part of, IBA (9):
ANIA_02861 ANIA_04237 ANIA_04535 ANIA_05209 ANIA_06086 ANIA_08051 ANIA_08909 ANIA_09113 ANIA_09424

GO term: SCF ubiquitin ligase complex
A ubiquitin ligase complex in which a cullin from the Cul1 subfamily and a RING domain protein form the catalytic core; substrate specificity is conferred by a Skp1 adaptor and an F-box protein. SCF complexes are involved in targeting proteins for degradation by the proteasome. The best characterized complexes are those from yeast and mammals (with core subunits named Cdc53/Cul1, Rbx1/Hrt1/Roc1).
Identifier: GO:0019005
Synonyms: CDL1 complex; CRL1 complex; Cul1-RING ubiquitin ligase complex; cullin-RING ligase 1; SCF complex; Skp1/Cul1/F-box protein complex
Parent terms: is a cullin-RING ubiquitin ligase complex
Child terms with annotated genes: nuclear SCF ubiquitin ligase complex (2)
